Set: MESP1 human tf ARCHS4 coexpression
Species: Homo sapiens
Database: Enrichr library ARCHS4 TFs Coexp
Set type: genes whose expression correlates most with the named gene across public RNA-seq samples
Resource: http://amp.pharm.mssm.edu/archs4

Genes (299):
AC016549.1, AC096649.1, ACACA, ACACB, ACHE, ACOT2, ACP3, ACSF2, ACSL3, ACSS1, ACSS2, ADIPOQ, ADIRF, AGPAT2, AKT1S1, AOC3, AP000619.5, AQP7, AR, ARHGAP6, ARHGEF7, ATAT1, ATP5F1AP1, ATP5F1D, ATP5MC2P3,
AURKAIP1, B4GAT1, BAD, BCAM, BOK, BTBD6, C14orf180, C1orf116, C1orf122, C9orf152, CACNA1B, CANT1, CARTPT, CASTOR3P, CCDC106, CCDC124, CCDC74B, CCDC85B, CDK16, CFAP251, CGREF1, CHCHD10, CHLSN, CHRNA2, CIDEC,
CIMIP6, CISD3, CLUH, CMBL, COPRS, CORO1B, COX11P1, COX20P2, COX5A, COX8A, CRIP2, CTAG1A, CTAG1B, CTD-2207O23.12, CTSF, CWH43, CYC1, CYCSP34, DEFB132, DEXI, DGAT2, DNAJA3, DPRXP4, DUS1L, DUS3L,
DVL1, ECHDC3, ECI1, EEF1A2, ENDOG, ENTREP3, EPN1, EPN3, ERG, ERI3, ESRRA, FABP4, FAM174B, FAM174C, FASN, FASTK, FDX2, FEM1A, FGFRL1, FIBP, FOXA1, FP325317.1, FPGS, FZD4, G0S2,
GADD45GIP1, GAPDHP72, GOLGA2P7, GPAA1, GPAM, GPC5, GPD1, GPR137, GPX4, GRHL2, H2AB3, H2AJ, HID1, HLCS, HOMER2, HOXA13, HOXB13, HSPA8P9, IDH2, IL17RC, IMPDH1P6, IPO13, IQANK1, ISOC2, JMJD8,
JTB, KCNIP2, KLK4, LAGE3, LDOC1, LGALS12, LL0XNC01-16G2.1, LPAR4, LRP3, LRRC26, LRTM2, LSM4, MACROD1, MADCAM1, MAGEH1, MANEAL, MAP3K6, MARK2, MBD2, MCRIP2, MDH2, MEN1, METRN, METTL26, MFAP1P1,
MID1IP1, MLST8, MPC2, MRAP, MRPL12, MRPL4, MRPL41, MRPS12, MSI1, MTARC1, MTCP1, MTND4P14, MZT2B, NAT14, NAXD, NDRG1, NDUFA8, NDUFB7, NDUFS8, NDUFV1, NENF, NHERF2, NKX3-1, NME4, NPDC1,
NR2F6, OFD1P6Y, OLFM5P, OR2AT4, OXLD1, PAK4, PAQR4, PC, PCOLCE2, PDK2, PEX10, PEX6, PHB1P8, PHKG2, PHLDA3, PLA1A, PLAAT3, PLIN1, PMEPA1, PMVK, PNPLA2, PODXL2, POLD2, POLR3H, PPARG,
PPP1R14B, PPP1R1A, PPP1R26, PRAC1, PRADC1, PRDX5, PRELID1, PRR7, PRRT4, PRSS46P, PSMD8, PTGES2, PXMP2, PYCR3, PYGO2, RAB1B, RAC3, RAD23A, RASSF4, RBM42, RDH5, RETSAT, RNF187, RP11-158M2.6, RP11-174O3.3,
RP11-288E14.2, RP11-307E17.11, RP11-311B14.1, RP11-379K17.5, RP11-40A7.2, RP11-423F24.3, RP11-444J21.2, RP11-810K23.10, RP5-828K20.1, RPL18AP3, RPS19BP1, RPUSD1, RTN3, SCYL1, SCYL3, SH3RF1, SIM2, SIVA1, SLC25A1, SLC25A10, SLC25A11, SLC29A2, SLC2A4RG, SLC33A2, SLC45A3,
SLC7A10, SLC9A8, SNX21, SPATA20, SPDEF, SPON2, SPTBN2, SREBF1, SRMS, STBD1, STEAP1, STEAP2, STRA13, STUB1, SYNGR2, TBX3, TDRD1, THAP7, THEM6, THRSP, TIGD5, TM7SF2, TMED3, TMPRSS2, TOLLIP,
TRGV9, TRIM27, TRMT112, TRPM8, TUBB2A, TUSC1, TUSC2, UBE2M, UBE2S, UQCRQ, VEGFB, VHL, VPS51, YIF1A, ZDHHC9, ZFYVE19, ZNF200, ZNF205, ZNF358, ZNF385B, ZNF596, ZNF664, ZNF768, ZNF787
